myristoyltransferase activity
Bos taurus, Gene Ontology annotations

Catalysis of the transfer of a myristoyl (CH3-[CH2]12-CO-) group to an acceptor molecule.

Identifier: GO:0019107
Parent terms: is a acyltransferase activity, transferring groups other than amino-acyl groups
Child terms with annotated genes: glycylpeptide N-tetradecanoyltransferase activity (2); peptidyl-lysine N6-myristoyltransferase activity (2); protein-cysteine S-myristoyltransferase activity (2); acetyl-CoA C-myristoyltransferase activity (3)
Aspect: molecular function
Evidence codes: IEA electronic annotation

Genes annotated directly (1):
- NMT1 (N-myristoyltransferase 1): enables, IEA

Further genes annotated to more specific terms (6):
- SCP2 (sterol carrier protein 2)
- ZDHHC2 (zinc finger DHHC-type palmitoyltransferase 2)
- ZDHHC20 (zinc finger DHHC-type palmitoyltransferase 20)
- HADHB (hydroxyacyl-CoA dehydrogenase trifunctional multienzyme complex subunit beta)
- NMT2 (N-myristoyltransferase 2)
- ACAA1 (acetyl-CoA acyltransferase 1)
